Disease: Townes-Brocks syndrome
Species: Xenopus laevis
Database: Alliance of Genome Resources disease annotations
Description: A syndrome that is characterized by imperforate anus, dysplastic ears often associated with sensorineural and/or conductive hearing impairment, and thumb malformations.
Identifier: DOID:0050887
Synonyms: anal-ear-renal-radial malformation syndrome; deafness-imperforate anus-hypoplastic thumbs syndrome; imperforate anus-hand and foot anomalies syndrome; imperforate anus with hand, foot, and ear anomalies; REAR syndrome; renal-ear-anal-radial syndrome
Parent terms: is a autosomal dominant disease; is a sensorineural hearing loss; is a imperforate anus; is a syndrome; is a Multiple Abnormalities
Evidence codes: IEA electronic annotation

Associated genes (4):
- dact1.L (dishevelled-binding antagonist of beta-catenin 1 L homeolog): implicated via orthology, IEA based on DACT1 (Hsa)
- dact1.S (dishevelled-binding antagonist of beta-catenin 1 S homeolog): implicated via orthology, IEA based on DACT1 (Hsa)
- sall1.L (spalt-like transcription factor 1 L homeolog): implicated via orthology, IEA based on SALL1 (Hsa)
- sall1.S (spalt-like transcription factor 1 S homeolog): implicated via orthology, IEA based on SALL1 (Hsa)
